Organism: Homo sapiens
Source: Enrichr library CCLE Proteomics 2020
Set type: proteins with high abundance in a cell line or tissue by mass spectrometry
Resource: https://portals.broadinstitute.org/ccle

Genes (198):
ABCG2, ACACA, ACACB, ADAM19, ADAP1, ADAP2, ADGRG1, AFMID, AGRN, AKAP5, ALDH8A1, ALDOB, AMDHD1, ANKRD26, ANKRD36, ANKS4B, ANXA10, AP4S1, APOA4, ARHGAP28, ARPC5L, ASAP2, ASB7, ASF1B, ATP2C2,
BCKDHB, BGN, BIN1, BTBD10, BTG3, C19orf33, C8orf76, CAPZA2, CASP5, CCDC138, CCDC60, CD82, CDCA7, CEP152, CEP55, CHRAC1, CHRNE, CLDN2, CRIP1, DHRS11, DNAJC21, DNM1, DPEP1, DSCC1, EFNB1,
EIF3J, ENTPD6, ERN2, FA2H, FAM174B, FAM91A1, FAM9C, FAT3, FUT4, GALNT12, GCC1, GCHFR, GCNT3, GIPC2, GJB1, GLB1L2, GMDS, GPD1, GPX2, GRAMD1B, GREB1L, GRN, HGFAC, HOXB9, HSPH1,
ID1, IGSF1, IGSF10, IL1RN, IRAK1, IRF7, KIF4B, KLK6, KRTCAP3, LARGE1, LCMT2, LIG1, LNX1, LPIN2, LRP8, LSM12, LYZ, MAB21L4, MAP3K10, MARCKSL1, MBNL2, MCM9, MLLT6, MPPE1, MPZL2,
MUC2, MUC5AC, MYOC, NAALAD2, NAALADL2, NF1, NFE2L1, PELI1, PGAP2, PLEKHG5, PLIN4, PLK4, POLD3, POLE3, PPARG, PRLR, PRODH2, QTGAL, RAB11A, RANBP17, RCAN3, RFX2, RFX3, RILP, RNLS,
RRAGA, S100A4, SAMD11, SAMD12, SCNN1G, SERPINA1, SERPINA2, SETD6, SFXN5, SGK2, SH3BGRL3, SH3YL1, SHQ1, SIGLEC6, SLC12A2, SLC25A25, SLC35A2, SLC35H1, SLC37A1, SLC41A3, SLC44A4, SMAGP, SNCB, SNCG, SPATA13,
SPINK1, SRSF6, SSH3, ST3GAL1, ST3GAL4, STAC, STK11, STRADB, SULT2B1, SWI5, TANK, TATDN1, TBC1D30, TESC, TET1, TET3, TGOLN2, THSD1, TJP2, TMEM45B, TNFRSF21, TNIP2, TNKS2, TOB1, TPPP3,
TRDMT1, TRIM31, TTLL4, TXLNG, TXNDC9, UGT1A1, UGT1A10, UGT1A3, UGT1A9, UGT2B7, UGT8, USP53, VASP, VSIG10L, VSIG2, VWA1, XAGE2, ZC3H3, ZDHHC6, ZNF419, ZNF548, ZNF710, ZNF91

Gene list: HT29 LARGE INTESTINE TenPx04
